PDR12
Saccharomyces cerevisiae, YeastEnrichr library PPI Hubs BioGRID 2018

Set type: interaction partners of the named gene

Genes (64):
- HXT5 (hexose transporter HXT5)
- QDR3 (Qdr3p)
- FMP45 (Fmp45p)
- TMA7 (Tma7p)
- MRX18 (17-beta-hydroxysteroid dehydrogenase-like protein)
- ITR1 (myo-inositol transporter ITR1)
- POM33 (nucleoporin POM33)
- DYN3 (dynein light intermediate chain)
- PLM2 (Plm2p)
- SSB1 (Hsp70 family ATPase SSB1)
- SNQ2 (ATP-binding cassette transporter SNQ2)
- EMC5 (Emc5p)
- YVH1 (tyrosine protein phosphatase YVH1)
- ESP1 (separase)
- SSA2 (Hsp70 family chaperone SSA2)
- RIM1 (Rim1p)
- PPZ1 (salt homeostasis regulator)
- SOP4 (Sop4p)
- CMR1 (Cmr1p)
- PDR5 (ATP-binding cassette multidrug transporter PDR5)
- OSH7 (oxysterol-binding protein related protein OSH7)
- GPA2 (guanine nucleotide-binding protein subunit alpha)
- MEP3 (ammonium permease MEP3)
- PST2 (flavodoxin-like fold family protein)
- PDR11 (ATP-binding cassette multidrug transporter PDR11)
- SYP1 (Syp1p)
- WSC2 (Wsc2p)
- GTT1 (bifunctional glutathione transferase/peroxidase)
- TPO2 (spermine transporter)
- QDR2 (cation transporter)
- SIZ1 (SUMO ligase SIZ1)
- SDS23 (Sds23p)
- TPO1 (polyamine transporter TPO1)
- HSP30 (Hsp30p)
- MUP1 (Mup1p)
- GPX2 (glutathione peroxidase GPX2)
- SFK1 (Sfk1p)
- ILV5 (ketol-acid reductoisomerase)
- PUF2 (Puf2p)
- ENA2 (Na(+)-exporting P-type ATPase ENA2)
- PDR10 (ATP-binding cassette multidrug transporter PDR10)
- MAD2 (spindle checkpoint protein MAD2)
- ISW1 (chromatin-remodeling ATPase ISW1)
- VHT1 (Vht1p)
- DIP5 (dicarboxylic amino acid permease)
- HNM1 (Hnm1p)
- HEK2 (Hek2p)
- SSA1 (Hsp70 family ATPase SSA1)
- TPO4 (Tpo4p)
- GIN4 (protein kinase GIN4)
- FUI1 (uridine permease)
- HYR1 (peroxiredoxin HYR1)
- COS8 (Cos8p)
- FTR1 (high-affinity iron permease FTR1)
- TUB2 (beta-tubulin)
- TCB3 (Tcb3p)
- HXT1 (hexose transporter HXT1)
- SNA3 (Sna3p)
- MID2 (Mid2p)
- SLM1 (phosphatidylinositol 4,5-bisphosphate-binding protein)
- WSC3 (Wsc3p)
- YOR1 (ATP-binding cassette transporter YOR1)
- FAA3 (long-chain fatty acid-CoA ligase FAA3)
- RCK1 (putative serine/threonine protein kinase RCK1)
